GO term: atrioventricular canal development
Species: Rattus norvegicus
Database: Gene Ontology annotations
Description: The progression of the atrioventricular canal over time, from its formation to the mature structure. The atrioventricular canal is the part of the heart connecting the atrium to the cardiac ventricle.
Identifier: GO:0036302
Parent terms: is a animal gross anatomical part developmental process; part of heart development
Child terms with annotated genes: atrioventricular canal morphogenesis (5)
Aspect: biological process
Evidence codes: IEA electronic annotation; ISO sequence orthology; ISS sequence or structural similarity

Genes annotated directly (4):
- Chd7 (chromodomain helicase DNA binding protein 7): acts upstream of or within, ISO
- Has2 (hyaluronan synthase 2): involved in, ISS; IEA; ISO
- Ptpn11 (protein tyrosine phosphatase, non-receptor type 11): involved in, ISO
- Rbpj (recombination signal binding protein for immunoglobulin kappa J region): involved in, ISO

Genes annotated directly: involved in, IEA; ISO (5):
Tbx3 Smad4 Tbx2 Tbx20 Gata4

Further genes annotated to more specific terms (3):
Bmp2, Eng, Nfix
